# CENPBD1 (CENPB DNA-binding domain containing 1, pseudogene)

Organism: Homo sapiens
Source: ChEA3 tissue library, endocrine glands
Content: genes co-expressed with the factor in samples of this tissue

Co-expressed genes (300):
ZNF729, TEX13C, RFX4, AC244489.1, RP11-475I24.9, RP11-574K11.31, RP1-37E16.12, AARSD1, GPS2, RPL34P1, SCN1A, ATP5PBP6, CAMK2A, MTND4P16, NUTF2P2, NPIPA8, RP11-151F5.2, RPL5P33, ATG9B, SPATC1L, RPL23AP87, AP000797.1, RPS26P55, TPTE2P1, MRPL36,
DNAJB13, IGSF5, RPL21P11, ZNF550, RP11-403P14.1, ADAMTS7P4, TMEM210, RP11-643G16.4, NPM1P23, RP11-113D6.10, FAM133DP, RPL34P34, TSTD3P, RP13-512J5.1, RXYLT1, HSPD1P7, LGALS14, ADSL, EEF1E1, FKBP9P1, MTCO1P53, MCMDC2, RP11-1085N6.1, H2BC1, TPT1P1,
RPS3AP12, RP11-1046B16.1, RPS27AP3, RP11-730A19.7, ZP1, SYNJ2BP-COX16, RP11-481E4.1, RP11-200A13.2, RPL21P110, RPS7P12, DAZL, RP11-242C24.2, POLR1E, RP11-395C3.1, BTF3P8, RP11-756A22.7, HNRNPA1L3, PKD2L2, AC017079.4, RP11-77H9.1, NPM1P6, ANKRD19P, RP11-274B21.13, RP4-612C19.1, RPL5P15,
RPL6P2, RPL10P5, RP11-397E7.1, PPIAP16, CD101, SYNPO2L, ZNF322, RP11-248J23.5, EIF4ENIF1, DAQB-143M3.10, CEACAM8, MRLN, EID1, RPL21P17, GAPDHP69, ENO4, GNG2, RP11-113A11.1, LSM3, RP11-366M4.1, PSMD7, OVCA2, RPL5P25, RP11-77K12.7, RIMS1,
ANKRD18CP, PRKY, RP11-423H2.1, CCDC175, NPM1P48, PLGLB1, KLHL7, RPS26P4, RP11-91A18.1, RP11-67P15.1, HMGB1P31, CTD-2270N23.1, RP11-254G11.1, SINHCAFP1, HSPD1P9, CBY1, RP11-451G4.2, RP11-462L8.2, XXBAC-BCX105D18.9, SLC19A4P, NKX6-2, GFER, RP11-12M9.3, PKD1L3, RPS4XP21,
SRP54-AS1, DRC12, GAPDHS, IL2RA, GRIP2, MTND4P13, UBE2Q2P2, RPS7P7, GHRL, GS1-393G12.13, GS1-259H13.13, POLDIP2, SERHL2, HMGB1P20, GJD4, RPL13AP17, WDR70, LASP1NB, PHKG1, RPL36P16, RPL15P1, LRRC75A, TMEM186, RPL35AP33, MOCS3,
RPS7P4, DDIT4L, RP11-215P8.1, LRRC38, PAIP2, RPL7AP33, RPL19P13, MTND6P22, TMSB15B, SLC9A7P1, ATP5MFP3, RPL23AP51, AC092651.1, SMIM26, SUGT1P3, MRPL46, RP11-366L18.1, SLIRP, RPS20P10, RPL7P8, METTL15, RP11-389O22.4, SUGT1P1, RP11-85G20.1, AC009120.8,
AC016712.2, OR13I1P, RP11-471L13.3, ANKFN1, TMEM209, PFN1P3, CCDC180, EIF6, EIF2S2P3, AASDHPPT, SNUPN, DCP1A, MYLK4, RPS26P2, PDZK1, DET1, ZNF32, KCNN3, LRRC42, PTS, RP11-613C6.4, RP11-726G1.1, PDCL3P4, RP11-89K11.1, RP11-516A11.1,
BMS1P7, RP11-795F19.5, AC073900.4, ADH1A, BRD3OS, ARL2BP, RP13-824C8.2, RPL21P126, TREX2, AC013399.3, RP11-30K9.1, AL365202.1, PRIM2, RPL37P15, RP11-244J10.1, CDR1, RP13-15M17.1, NUTF2, PFN1P4, NUDCD2, ALPG, RPS4XP22, FTLP10, FILIP1, PIGBOS1,
GLUD1P2, SNF8, RPL27AP5, HNRNPA1P13, TSGA13, HMGB1P30, AC093642.5, FGF11, LMO7DN, GTF2H5, RPL15P18, EIF3LP1, COX7A2L, CDIPTOSP, NUTF2P6, GAPDHP59, PPIAP25, TUBA3D, RP11-534L20.4, ATF4P1, ATF4P2, RP1-273G13.1, R3HDM2, C6orf136, IQSEC3,
RPL23AP78, RPL17P20, NUDT1, XAGE5, RPS26P8, RP11-553P9.1, DPYS, AC073072.7, RPL7AP6, HSP90AA5P, AP002884.2, NLRP9, KNOP1P4, UCHL3, RP4-597J3.1, RPL23AP44, RP11-553K23.2, RP11-69H7.2, MTND1P22, MRPL2, ZDHHC4, RP11-345J13.1, AIRIM, RPS4XP16, RP11-113C12.2,
ATG101, CEP164P1, FUT4, PZP2P, RP11-118F2.2, MRPS31P5, RPL17-C18orf32, RP3-476K8.4, BMS1P1, SMIM31, TRPC5OS, AC010980.2, NUTF2P3, FTCDNL1, RP11-206L10.8, SLC25A34, IMMP1L, SLC7A9, PPP1R42, RP11-532L16.1, RPL9P28, ZNF285, SYNJ2BP, CTC-487M23.8, HNRNPA1P63
